Organism: Mus musculus
Source: MSigDB 2026.2.Mm, GO biological process

Members (18):
- Fgfr1 (fibroblast growth factor receptor 1)
- Sirt6 (sirtuin 6)
- Fgf2 (fibroblast growth factor 2)
- Igf2 (insulin-like growth factor 2)
- Ghsr (growth hormone secretagogue receptor)
- Dicer1 (dicer 1, ribonuclease type III)
- Sp1 (trans-acting transcription factor 1)
- Itga4 (integrin alpha 4)
- Hmgb1 (high mobility group box 1)
- Mdk (midkine)
- Igf1 (insulin-like growth factor 1)
- Pdpk1 (3-phosphoinositide dependent protein kinase 1)
- Adam17 (a disintegrin and metallopeptidase domain 17)
- Ghrl (ghrelin)
- Stat3 (signal transducer and activator of transcription 3)
- Apln (apelin)
- Plcg1 (phospholipase C, gamma 1)
- Akt3 (Akt serine/threonine kinase 3)

Set: GOBP_POSITIVE_REGULATION_OF_VASCULAR_ENDOTHELIAL_CELL_PROLIFERATION
positive regulation of vascular endothelial cell proliferation
Exact source: GO:1905564
